Organism: Homo sapiens
Source: MSigDB 2026.2.Hs, Human Phenotype Ontology

Members (73):
- COL4A5 (collagen type IV alpha 5 chain)
- F12 (coagulation factor XII)
- TBL2 (transducin beta like 2)
- GTF2IRD2 (GTF2I repeat domain containing 2)
- MT-ND4 (mitochondrially encoded NADH dehydrogenase 4)
- MYOC (myocilin)
- HEXB (hexosaminidase subunit beta)
- EIF4H (eukaryotic translation initiation factor 4H)
- DNAJC30 (DnaJ heat shock protein family (Hsp40) member C30)
- RPGRIP1 (RPGR interacting protein 1)
- CYP1B1 (cytochrome P450 family 1 subfamily B member 1)
- GALC (galactosylceramidase)
- ENPP1 (ectonucleotide pyrophosphatase/phosphodiesterase 1)
- HEXA (hexosaminidase subunit alpha)
- EFEMP1 (EGF-like fibulin extracellular matrix protein 1)
- VPS37D (VPS37D subunit of ESCRT-I)
- NEU1 (neuraminidase 1)
- BEST1 (bestrophin 1)
- IGFBP7 (insulin like growth factor binding protein 7)
- YME1L1 (YME1 like 1 ATPase)
- COL4A1 (collagen type IV alpha 1 chain)
- FUCA1 (alpha-L-fucosidase 1)
- PRPF3 (pre-mRNA processing factor 3)
- MT-CO3 (mitochondrially encoded cytochrome c oxidase III)
- CLIP2 (CAP-Gly domain containing linker protein 2)
- CTSA (cathepsin A)
- MT-CYB (mitochondrially encoded cytochrome b)
- DARS1 (aspartyl-tRNA synthetase 1)
- GM2A (ganglioside GM2 activator)
- HIRA (histone cell cycle regulator)
- RREB1 (ras responsive element binding protein 1)
- GTF2I (general transcription factor IIi)
- UFD1 (ubiquitin recognition factor in ER associated degradation 1)
- MLXIPL (MLX interacting protein like)
- HBB (hemoglobin subunit beta)
- NEK1 (NIMA related kinase 1)
- MT-ND6 (mitochondrially encoded NADH dehydrogenase 6)
- ELN (elastin)
- SELENOI (selenoprotein I)
- MT-ND2 (mitochondrially encoded NADH dehydrogenase 2)
- GLB1 (galactosidase beta 1)
- BAZ1B (bromodomain adjacent to zinc finger domain 1B)
- GP1BB (glycoprotein Ib platelet subunit beta)
- FZD4 (frizzled class receptor 4)
- COL4A3 (collagen type IV alpha 3 chain)
- SMPD1 (sphingomyelin phosphodiesterase 1)
- MT-ND4L (mitochondrially encoded NADH 4L dehydrogenase)
- MT-ND1 (mitochondrially encoded NADH dehydrogenase 1)
- NDP (norrin cystine knot growth factor NDP)
- ABCC6 (ATP binding cassette subfamily C member 6)
- TBX1 (T-box transcription factor 1)
- FKBP6 (FKBP prolyl isomerase family member 6 (inactive))
- ASAH1 (N-acylsphingosine amidohydrolase 1)
- TULP1 (TUB like protein 1)
- PSAP (prosaposin)
- ARVCF (ARVCF delta catenin family member)
- ESAM (endothelial cell adhesion molecule)
- SEC24C (SEC24 homolog C, COPII component)
- TMEM270 (transmembrane protein 270)
- GTF2IRD1 (GTF2I repeat domain containing 1)
- JMJD1C (jumonji domain containing 1C)
- COL4A4 (collagen type IV alpha 4 chain)
- BUD23 (BUD23 rRNA methyltransferase and ribosome maturation factor)
- COMT (catechol-O-methyltransferase)
- NCF1 (neutrophil cytosolic factor 1)
- IDH3G (isocitrate dehydrogenase (NAD(+)) 3 non-catalytic subunit gamma)
- LIMK1 (LIM domain kinase 1)
- MT-ND5 (mitochondrially encoded NADH dehydrogenase 5)
- RFC2 (replication factor C subunit 2)
- STX1A (syntaxin 1A)
- LRP5 (LDL receptor related protein 5)
- MT-ATP6 (mitochondrially encoded ATP synthase 6)
- METTL27 (methyltransferase like 27)

Gene list: HP_ABNORMAL_RETINAL_ARTERIAL_ARTERIOLAR_MORPHOLOGY
Abnormal retinal arterial/arteriolar morphology. Any deviation from the normal structure of the retinal artery or arterioles. []
Exact source: HP:0000630
